HD-MY-Z
Homo sapiens, Enrichr library DepMap CRISPR GeneDependency CellLines 2023

Set type: genes whose CRISPR knockout reduces the fitness of a cancer cell line
Resource: https://depmap.org/

Genes (398):
ACAD9 ACOT12 AGAP2 ALG8 ANKRD49 AQP6 ATAD5 ATP5MG ATP5PF ATP5PO AURKAIP1 B3GNT4 BARD1 BAZ1B BCAP31 BICD2 BMPR1A BRI3 C12orf56 C19orf12 C1QBP C2orf68 C3orf38 C9orf78 CA5A
CACYBP CAMLG CAND1 CARM1 CCDC12 CCDC6 CCDC9 CDC25B CDH24 CDS2 CEP89 CHCHD3 CHTF8 CIMIP2B CIRSR CITED4 CMC1 CNN2 CNTNAP3 COA3 COA6 COG2 COQ5 COX11 COX4I1
COX5B COX6B1 COX6C COX8A CPOX CREBBP CRIPT CSDE1 CTC1 CTDNEP1 CUL2 CWC25 CWF19L1 CYB5B CYP4F11 DARS2 DDA1 DDX1 DDX28 DHX35 DHX40 DICER1 DIP2B DLD DLST
DMRTA2 DNAJA1 DNLZ DPH2 DPM2 DPP8 DPY19L2 DUSP1 DUSP12 DUXA EAF1 EARS2 EID2 EIF4EBP1 EMC1 EMC4 EMID1 ENO1 EPC2 ERAL1 F3 FAAP24 FAM219A FBXL19 FBXO42
FKBPL FOSL2 FOXO3 FRA10AC1 FRG2C GABRA5 GADD45GIP1 GATAD2A GATB GET1 GFM1 GLUL GMNN GNAQ GPATCH1 GPC2 GPX2 GRIN3A GRSF1 H2BC3 H3-3B HAPSTR1 HCCS HEMK2 HEXIM1
HIGD2A HIPK1 HMBS HNRNPA1 HSD17B10 HSP90AA1 IMMT IMPDH2 INMT JMJD6 KDM8 KDSR KIF14 KIFBP KLHL11 KMT2E KRTAP10-9 KRTAP19-6 KRTAP4-3 KRTAP5-1 KRTAP5-3 LAMTOR4 LARS2 LCMT1 LEMD2
LGALS7B LIAS LIG1 LLPH MALSU1 MANF MAP1LC3B MAPRE1 MBD1 MBTPS2 METTL1 METTL17 MICOS10 MIMS1 MIOS MPHOSPH8 MPP2 MPV17L2 MRE11 MRPL12 MRPL14 MRPL15 MRPL16 MRPL17 MRPL18
MRPL2 MRPL23 MRPL24 MRPL28 MRPL40 MRPL44 MRPL46 MRPL47 MRPL48 MRPL58 MRPS18B MRPS2 MRPS25 MRPS26 MRPS28 MRPS31 MRPS35 MT1G MT1X MTF1 MTMR4 MUC20 MYBL2 MYG1 MZT2B
NAA35 NABP2 NAF1 NAP1L1 NCOA6 NDUFA10 NDUFA13 NDUFA2 NDUFA6 NDUFA8 NDUFAF3 NDUFAF4 NDUFAF6 NDUFB2 NDUFB5 NDUFB6 NDUFB8 NDUFS2 NFKBIE NIPBL NIPSNAP3B NISCH NKAPD1 NME2 NPB
NR2C2AP NRAS NRBF2 NRBP2 NSRP1 NSUN4 NUP35 NUP58 NXT1 OLFML3 OR10A4 OR1D5 OR4C46 OR4D9 ORC3 OSER1 OTX1 OXSM PABIR1 PAQR7 PARN PARP1 PARS2 PCMTD1 PCNX3
PDCL3 PGM5 PIGH PLEKHB1 PLEKHM1 PNISR PNKP PNRC2 POLE3 POLG POLG2 POLR1G POLR2M POT1 POU5F1 PPA2 PPP2R2A PPP6C PRDM10 PRORP PRPF39 PSMD9 PSMG1 PTDSS1 PTMS
PTPRU PTTG1 PYURF QRSL1 RAB18 RAB1A RAB6A RARS2 RBIS RBSN RCC1L RCN2 RCOR1 RFC1 RGP1 RIF1 RILP RMND1 RNASEH1 RNASEH2A RNASEH2C RNF40 RNF7 RPP25L RPRD1B
RRAGA RTTN SCAF4 SCO1 SDHAF1 SEC23IP SEC62 SET SIX1 SLC39A10 SLC7A1 SLC7A5 SLMAP SMIM3 SNX21 SPATA31A7 SPMAP1 SREBF1 SRRD SRRM2 SSBP3 STARD7 STAT2 STEEP1 STN1
SUGP2 TAF11 TAF13 TAF1D TAFAZZIN TBL1XR1 TCERG1 TEN1 TFPT TGFBR1 TIPARP TLN1 TMCO6 TMEM242 TMEM41B TMPRSS13 TMSB10 TOMM70 TOR2A TPM2 TRAPPC13 TRIM54 TRNP1 TSC22D2 TSLIG3B
TSPAN31 TSSK3 TTC28 TUBG2 TUFM TXNRD1 UBAP2L UBB UBE2G2 UBE2H UBE2S UBE2V1 UBE3D UFL1 UQCC2 UQCC3 UQCRQ USE1 USP1 USP30 VCL VEZF1 VPS16 VPS4A VPS54
WAC WARS2 WDR48 WDR73 XRCC1 YPEL1 ZBTB7A ZEB2 ZFAND5 ZFP91 ZNF143 ZNF217 ZNF22 ZNF236 ZNF273 ZNF322 ZNF333 ZNF428 ZNF468 ZNF536 ZNF593 ZNF622 ZNF658
